# FBXL5

Organism: Homo sapiens
Source: miEAA, miRTarBase mature

microRNAs (30):
hsa-miR-20a-5p hsa-miR-331-3p hsa-miR-17-5p hsa-miR-519a-3p hsa-miR-4796-3p hsa-miR-4801 hsa-miR-106b-5p hsa-miR-6787-3p hsa-miR-548ah-5p hsa-miR-93-5p hsa-miR-596 hsa-miR-218-5p hsa-miR-6797-3p hsa-miR-519c-3p hsa-miR-3609 hsa-miR-519b-3p hsa-miR-767-3p hsa-miR-203a-3p hsa-miR-6076 hsa-miR-130b-3p hsa-miR-5690 hsa-miR-4731-3p hsa-miR-31-3p hsa-miR-519d-3p hsa-miR-5680
hsa-miR-186-5p hsa-miR-3934-3p hsa-miR-526b-3p hsa-miR-106a-5p hsa-miR-20b-5p
